Organism: Homo sapiens
Source: DisGeNET, all sources
Class: Disease or Syndrome

Score below 0.1, mostly text-mined (6):
B2M CALCA CRP FCGR1A TNF UROD

Disease: (non-specific) purulent meningitis
UMLS: C0865440
